# intercalated

Organism: Homo sapiens
Source: Harmonizome dataset GeneRIF Biological Term Annotations
Set type: biological term
Association: gene-biological term associations from literature-supported statements describing functions of genes
Measurement: association by literature curation

Genes (18):
ANO1, DES, DMD, GCOM1, GJA1, IL18, ITGB1, ITGB3, ITGB4, JUP, KCNA5, NOS1AP, NR3C2, P2RX1, PKP2, RHBG, SLC5A5, TOP1
